iModulon: Singlet-4 iModulon
Species: Pseudomonas aeruginosa PAO1
Database: iModulonDB, dataset precise411
Category: Singlet
Method: independent component analysis of an RNA expression compendium
Expression variance explained: 0.06%

Member genes:
- PA1849: hypothetical protein [Function unknown]
